# MRUL (cyclin D binding myb like transcription factor 1)

Organism: Homo sapiens
Source: LncTarD

Positively regulated targets (1):
- ABCB1 (ATP binding cassette subfamily B member 1): Gastric cancer, chemoresistance(+); PMID 24958102
